Organism: Mus musculus
Source: Enrichr library Allen Brain Atlas
Set type: genes expressed above or below the brain average in a brain structure
Resource: http://www.brain-map.org/

Up-regulated or higher (301):
Tnfaip6, C1ql2, Tnfrsf25, Gpn1, Hdac10, Trpc6, Slc7a14, Atl2, KIAA0100, Ngrn, Nprl3, Ubxn1, Trim65, Dsp, Tardbp, Pnkp, Med17, Ccdc28b, Irak1bp1, Ralgapa2, Tdp1, Edem2, Fyn, Nop58, Mmd2,
Slc29a1, Wipi1, Slc66a2, Tnc, Tnnt1, Cnot8, Srek1, Kmt5a, Bptf, ZNF565, Rnf169, Gpr12, Il1rap, Tanc1, Fbxo24, Myom1, Fnip2, Tcf7l2, Plk5, Plekha2, Chfr, St6galnac3, Rpl18a, Pcgf6, Gpc4,
Adra2b, Mvp, Anxa6, Rgs16, Zcchc7, Fam163b, Wdr64, Syt9, Zhx2, Gatad2b, Tnf, Cbfb, Ehd1, Odf1, Gpr34, Ntng1, Thg1l, Lrtm2, Slc4a7, Dhx40, Tab2, Nsun7, B4galt4, Cit, Rprd1a,
Ncln, Tnrc6c, Ybey, Htatsf1, Shprh, Tial1, Shisa9, Cyp7b1, Serpinb6a, Fyco1, Wdr91, Prkcd, Crlf1, Spon1, Smoc2, Nt5dc3, Pip5k1a, Lrrtm4, Stx5a, Kctd6, St7, Brpf1, Fhip2a, Dot1l, Ttc13,
Sipa1l3, Fbxo21, Tdo2, Mib2, Emg1, Bzw1, Adarb1, Prox1, Dpf3, Kctd4, Mindy3, Sbf1, Laptm5, Vwa3b, Ip6k2, Sh3gl1, Ippk, Kif26b, Zmat4, Cel, Sult6b1, Tbc1d22a, Pea15a, Mapk3, Nxt2,
Ccar1, ZNF566, Rev1, Ppp1r13b, Safb2, Tmem108, Ep400, Tafa4, Ift57, Arcn1, Ndufs3, Gtsf1, Phip, Atxn7l2, Hdgfl2, Lhfpl2, Rras2, Pip5k1b, Btc, Smarcd1, Smarcd2, Ypel4, Reep2, Katna1, CYP2C9,
Erbin, Ctnnd1, Klhl32, Pabpc5, Glrx2, Ntf3, Prdm5, Eif3a, LHFP, Ezh1, Zfp93, Cys1, Lct, Ppfia2, Gngt2, Nell1, Chordc1, Shisal1, Rbm15, C19ORF38, Sntb2, Dhx32, Mcm6, Tomm6, Epha7,
Wdr43, Grid2ip, Ryr1, Bag4, Smarcc2, Ppp2r5d, Ramp3, Mcm4, Rcc2, Cdh19, Jmjd6, Mri1, Bcl7a, Lyst, Dgka, Rnf114, Rsl1d1, Fam110b, Pygb, Mettl8, Orai2, Ccdc47, Bok, Chdh, Carmil1,
Vps13c, Pou4f3, Cdh9, Sorbs1, Klf13, Pias2, Pabir1, Or4q3, Srsf10, Glis3, Rasal2, Dhx33, Prdm11, Elmo2, Sec24d, Sf3a3, Cbfa2t3, Rnase12, Lztr1, Med16, Stxbp6, Cdc23, Irag1, Nr3c2, Vps45,
Nsmce4a, Clvs2, Slc44a5, Ifi204, Gfod1, Rasl10a, Nudt13, Mcph1, Slitrk6, Sema5a, Clk4, Dpy19l2, Or52b2, Lrp1b, Mphosph10, Zfpm2, Zfp804a, Vav3, Adgrf5, Sh3bp5, Dock10, Slc39a6, Rps6ka2, Thbs3, Arhgap20,
Cxcl5, Arsj, Agfg1, Dgki, Pdzd11, Ube2d1, Togaram1, Crtc1, Fabp4, Kdm4c, Ranbp6, Septin10, Il10, Htr4, C19ORF18, Gabra5, Vps13b, Ly6d, Dcps, Npr2, Galnt17, Tspan32, Pkp2, Unc79, Spock3,
Rfx3, Clmn, Trim11, Nhlrc3, Wac, C11ORF94, Ccdc85a, Scnn1a, Dcakd, Plekhg1, Cacna1c, Trit1, Ptpn3, Klhl22, D5Ertd579e, Cpd, Nfam1, Hdac1, Dbndd2, Ccbe1, Mtmr12, Rxrg, Ciita, Zbtb17, Susd4,
Ptger3

Down-regulated or lower (300):
Prmt3, Syt4, Ncoa7, Dbt, Pnpo, Abhd3, Rragb, Patz1, Utrn, Dlk1, Chchd10, Tmcc2, Mif, Ipo5, Iqsec3, Nckipsd, Tmed4, Hoxb13, Ctdp1, Ankrd34b, Tec, Eef1e1, Cdh18, Sync, Nsun6,
Slc7a5, Lgals12, Vkorc1l1, Pou2af3, Grip2, Capza1, Sec24a, Galntl6, Cep295nl, Rubcnl, Stx17, Gspt2, Ids, Dcaf10, Fdft1, C10ORF71, Slc35b2, Eif2ak1, Tlx2, Dgkq, Krtcap2, Impa2, Ndufaf2, Vpreb3, Rassf2,
Pdia4, Tmem192, Mospd3, Fut4, Pnpla2, Miga1, Polh, Slit2, Slc25a31, Rtl5, Dner, Etnk2, Slc22a23, Ppcs, Slc16a4, Hdac4, Birc2, Cxcl16, Terf1, Aox1, Dgcr2, Tmem185a, Gpr37, C9ORF64, Pla2g6,
Ptcd2, Wfs1, Cyp24a1, Cfap68, Acacb, Hoxb1, Mrpl37, Myo10, Hacd1, Insl5, Greb1l, MS4A6A, Hlx, Adamtsl2, Cyb5r1, Ano10, Rhbdf1, Bltp3a, Ehd2, Trappc4, Atmin, Spp1, Wee2, Abcb4, Gsta3,
Idua, Art3, Hax1, Msh2, Bbox1, Mest, Gfi1b, Drc10, Pigk, Krt17, Gimap4, Trhr, Nagk, Notch4, Atg2a, Tcp11l1, Asnsd1, Sprr1a, Slbp, Atg16l2, Nme5, Etfa, Lrrc27, Mapk15, Smpd1,
Nup210, Nrbp1, Cldn9, Tnfrsf12a, Hmgxb3, Nynrin, Ethe1, Tshz2, Pex11b, Ubl5, Tmem120b, Golga5, Avil, Os9, Minar1, Arhgdig, Cblc, Gpx3, Gucy1a1, Use1, LOC81691, Zfp618, Palb2, Dnd1, Snapc1,
Nudt16, Lair1, Zfp879, Ifit1, Riox2, Inpp5f, Prg3, Alkbh1, Itfg2, Thtpa, Eloc, Nucb1, Mgarp, Jam2, Edem1, Mafk, Sirt4, Sh3rf1, Grhl2, Yif1a, Riok1, Ccdc54, Sst, Slc5a3, Cish,
Rpp21, Sdf2, Trarg1, Wwox, Bcr, Odf2l, Tbrg4, Gal, Cpeb2, Omg, Plaat1, Anxa4, AW554918, Cdkn1a, Morn3, Scpep1, Erap1, Bckdk, Cyp2u1, Whrn, Slc33a1, Dad1, Flt1, Apc2, Ufsp1,
Rfxank, Fosl1, Plaat5, Bloc1s1, Gatad1, Pid1, Ppp2r2b, Bivm, Pcsk1, Caskin1, Abhd11, Cripto, Galnt1, Fbxo44, Slc32a1, Scamp3, Arl5a, Plekhf2, Slc27a2, Cnr1, Dnajb12, Sv2c, Spcs2, Gad2, ZNF208,
Camsap3, Elovl6, Ankrd28, Rgsl1, Frg1, Gmfb, Kcnk13, Nit2, Rimklb, Tmem117, Ccnh, Tnpo1, Gkap1, Yars2, Elp3, Gask1a, G6pc3, Arhgap26, Fam76b, Mppe1, Pgrmc2, Vat1l, Fhl1, Arl2, Lrsam1,
Abhd8, Sema3a, Trim66, Pfkfb3, Fggy, Ccdc83, Ccl1, Cox4i2, Itga10, Aldh1a3, Cmtm4, Sytl5, Slc5a7, Atp5if1, Ptchd1, Dmac2, Aldh1l2, Plbd1, Itga2b, S100a10, Pmepa1, Rab22a, Panx1, Zmynd10, Ido1,
Gng11, Mrps23, Rida, Hlcs, Btk, Kcnt1, Alppl2, Scarb2, Parm1, Rragc, Cdc42bpg, C17ORF80, Snrpd2, Entpd5, Hmox1, Scnn1g, Prkra, Rax, Mtor, Avl9, Hsd17b10, Zdhhc2, Ceacam19, Gtf2b, Plk3

Gene set: anterior pretectal nucleus, dorsal superficial part
